Organism: Bos taurus
Source: Gene Ontology annotations
Aspect: biological process
Evidence codes: IEA electronic annotation

Genes annotated directly (1):
- AXIN1 (axin 1): involved in, IEA

GO term: beta-catenin destruction complex assembly
The aggregation, arrangement and bonding together of a set of components to form a beta-catenin destruction complex.
Identifier: GO:1904885
Synonyms: APC-Axin-1-beta-catenin complex assembly; APC-Axin-1-beta-catenin complex formation; Axin-APC-beta-catenin-GSK3B complex assembly; Axin-APC-beta-catenin-GSK3B complex formation; BDC assembly; BDC formation
Parent terms: is a protein-containing complex assembly
